Organism: Macaca mulatta
Source: Gene Ontology annotations
Aspect: biological process
Evidence codes: IBA biological aspect of ancestor

Genes annotated directly (3):
- EDEM2 (ER degradation enhancing alpha-mannosidase like protein 2): involved in, IBA
- EDEM3 (ER degradation enhancing alpha-mannosidase like protein 3): involved in, IBA
- EDEM1 (ER degradation enhancing alpha-mannosidase like protein 1): involved in, IBA

GO term: ubiquitin-dependent glycoprotein ERAD pathway
An ERAD pathway whereby endoplasmic reticulum (ER)-resident glycoproteins are targeted for degradation. Includes differential processing of the glycoprotein sugar chains, retrotranslocation to the cytosol and degradation by the ubiquitin-proteasome pathway. A glycoprotein is a compound in which a carbohydrate component is covalently bound to a protein component.
Identifier: GO:0097466
Synonyms: ER-associated glycoprotein degradation; glycoprotein ERAD; gpERAD
Parent terms: is a glycoprotein catabolic process; is a ERAD pathway; is a response to glycoprotein
